Set: hoxd11
Organism: Homo sapiens
Source: Harmonizome dataset GeneRIF Biological Term Annotations
Set type: biological term
Association: gene-biological term associations from literature-supported statements describing functions of genes
Measurement: association by literature curation
homeobox D11. This gene belongs to the homeobox family of genes. The homeobox genes encode a highly conserved family of transcription factors that play an important role in morphogenesis in all multicellular organisms. Mammals possess four similar homeobox gene clusters, HOXA, HOXB, HOXC and HOXD, located on different chromosomes, consisting of 9 to 11 genes arranged in tandem. This gene is one of several homeobox HOXD genes located in a cluster on chromosome 2. Deletions that remove the entire HOXD gene cluster or the 5' end of this cluster have been associated with severe limb and genital abnormalities. The product of the mouse Hoxd11 gene plays a role in forelimb morphogenesis. [provided by RefSeq, Jul 2008] (NCBI Entrez Gene Database, 3237)

Genes (4):
HOXD11 HOXD12 HOXD13 NUP98
